# H3K27ac keratinocyte hg19

Organism: Homo sapiens
Source: Enrichr library ENCODE Histone Modifications 2015
Set type: genes marked by a histone modification in a cell type, from ChIP-seq
Resource: http://genome.ucsc.edu/ENCODE/downloads.html

Genes (2000):
AARS1, AASDHPPT, ABCB10, ABCB7, ABCC5, ABCD3, ABCF2, ABCG1, ABCG2, ABHD6, ABL2, ABRACL, ABRAXAS1, ABTB1, ACACA, ACAD10, ACAD11, ACAD9, ACADS, ACAT2, ACKR4, ACOX1, ACP2, ACP6, ACSL4,
ACTBL2, ACTR3C, ACTRT3, ACVR2A, ACY1, ADA, ADAM17, ADAM8, ADAT2, ADD1, ADPRM, AFAP1L1, AFDN, AFG3L2, AGAP11, AGBL2, AGPAT5, AGR2, AHCTF1, AHSA1, AIDA, AIFM1, AIFM2, AIMP2, AIP,
AKR1C3, ALAS1, ALDH1A3, ALG12, ALG8, ALKBH6, ALPK1, AMACR, AMMECR1L, AMN1, ANAPC1, ANAPC4, ANAPC7, ANKK1, ANKRA2, ANKRD18A, ANKRD22, ANKRD31, ANKRD65, ANKS3, ANXA11, ANXA9, AP1M1, AP3B1, AP4B1,
AP5Z1, APAF1, APEH, APMAP, APOBEC3B, APOM, AQP10, ARAF, ARAP1, ARB2BP, AREL1, ARG2, ARHGAP11A, ARHGAP12, ARHGAP26, ARHGDIA, ARHGDIB, ARHGEF11, ARHGEF3, ARHGEF37, ARHGEF39, ARID4A, ARID5B, ARL1, ARL14,
ARL2, ARL2-SNX15, ARL2BP, ARL3, ARL5B, ARL6IP6, ARMC1, ARMC2, ARMC6, ARMCX4, ARPC1B, ARPIN, ARPIN-AP3S2, ASB8, ASCC2, ASH2L, ASPM, ASPSCR1, ASTE1, ATF6, ATG10, ATG2B, ATG3, ATG4C, ATG9A,
ATOSA, ATP23, ATP5F1D, ATP6AP1, ATP6V0A1, ATP6V1E1, ATP8B1, ATRIP, ATXN7L1, AUNIP, AVPI1, AXIN2, AZIN2, B4GALT6, BABAM2, BAG1, BANP, BBS2, BBS4, BCAT2, BCDIN3D, BCKDHA, BCKDK, BCL2L13, BCO2,
BCS1L, BDKRB1, BDNF-AS, BEND6, BICRA, BLM, BLNK, BLOC1S3, BMP2K, BOK-AS1, BORA, BORCS8, BORCS8-MEF2B, BPHL, BPNT1, BRAP, BRCA1, BRD9, BRF2, BRIX1, BRMS1, BRMS1L, BROX, BRPF3, BTD,
BTG2, BTN2A1, BTN2A3P, BTN3A1, BTN3A2, BUB1, BYSL, C11ORF48, C11orf71, C12orf42, C19orf25, C1GALT1C1, C1orf122, C1orf174, C1orf220, C1orf226, C1orf35, C1orf53, C1orf56, C2CD2L, C2orf68, C5orf22, C6orf120, C6orf52, C7orf25,
C8orf33, C8orf82, C9orf163, C9orf78, CABLES2, CABYR, CACFD1, CAMKMT, CAMLG, CAP1, CAPZA1, CARD16, CARD8-AS1, CASC3, CASK, CASP8AP2, CASTOR3P, CAT, CATSPERE, CAVIN3, CBLB, CBX8, CBY1, CCDC102A, CCDC107,
CCDC138, CCDC15, CCDC157, CCDC163, CCDC167, CCDC180, CCDC191, CCDC24, CCDC34, CCDC43, CCDC57, CCDC62, CCDC82, CCDC9B, CCND2, CCNL2, CCNT2, CCNYL1, CCS, CCT6A, CCT7, CCZ1, CD164, CD2BP2, CD99L2,
CDAN1, CDC20, CDC23, CDC26, CDC40, CDC42SE2, CDCA5, CDH11, CDK11A, CDK11B, CDK19, CDK2AP1, CDK8, CDKL3, CDKN2B-AS1, CDON, CDPF1, CEBPG, CEBPZ, CENPBD1P, CENPN, CENPQ, CEP135, CEP162, CEP170,
CEP170B, CEP192, CEP250, CEP41, CEP57, CEP70, CEP78, CERCAM, CFAP119, CFAP263, CFAP43, CFAP44, CFAP68, CFAP69, CFAP97, CFLAR-AS1, CHAC2, CHAMP1, CHCHD1, CHCHD5, CHCHD6, CHD8, CHERP, CHLSN, CHMP5,
CHSY1, CIAO1, CIAO3, CIMIP5, CINP, CIP2A, CISH, CIT, CLASP1, CLCA4, CLCF1, CLCN4, CLCN7, CLEC11A, CLIC4, CLP1, CLPTM1L, CLTC, CMSS1, CNKSR3, CNOT6L, CNOT7, CNOT8, CNPY4, COA1,
COA7, COBLL1, COL13A1, COMMD10, COMMD4, COMMD6, COPB1, COPB2, COPG1, COPG2, COPS4, COQ10A, COQ4, COQ7, COQ9, CORO1B, COX10, COX6A1, COXFA4, CPAP, CPLANE2, CPNE2, CPOX, CREB1, CREBL2,
CRPPA, CSAD, CSTF1, CSTF2, CSTF2T, CTDNEP1, CTH, CTNNBIP1, CTNS, CTR9, CTSK, CTSL, CUL9, CUTC, CWF19L1, CXCL2, CYB561A3, CYB561D2, CYB5D1, CYB5D2, CYP4F11, CYP4V2, CYP7B1, CYRIB, DAGLB,
DCAF11, DCAF16, DCAF6, DCK, DCLRE1C, DCPH1, DCTN5, DCUN1D4, DDX12P, DDX49, DDX51, DEAF1, DECR2, DELE1, DEMA1, DENND1B, DENND2B, DENND2C, DENND4A, DEPDC1B, DEPDC5, DERL2, DHCR7, DHDDS, DHFR,
DHRS3, DHX30, DHX35, DHX58, DIPK1A, DIS3L, DLK2, DLX1, DLX2, DMAC2L, DMAP1, DNAAF8, DNAH6, DNAI3, DNAI7, DNAJA1, DNAJC10, DNAJC17, DNAJC18, DNAJC28, DNAJC3, DNAL1, DNASE1L1, DOK1, DOLK,
DPAGT1, DPCD, DPH5, DRAM1, DROSHA, DTWD1, DTX3L, DUS2, DUSP18, DUSP23, DXO, DYM, DYNC2I2, DYNLRB2, E2F5, ECD, ECH1, ECHDC1, ECHDC2, ECHS1, EDEM2, EDEM3, EDNRA, EDRF1, EEF1AKMT2,
EEF1B2, EEIG1, EFCAB13, EFCAB6, EFCAB7, EFHD1, EFNA4, EGLN2, EHHADH, EID1, EID3, EIF3D, EIF3L, EIF4A3, EIF5, ELAVL2, ELK1, ELOB, ELOVL7, EMC4, EMC9, EMD, EMSY, ENDOG, ENKD1,
ENO4, ENTPD3-AS1, ENTREP3, EPGN, ERBB3, ERCC6, ERCC6L2-AS1, ERG28, ERICH6, ERMARD, ERP29, ERP44, ESM1, ESR2, ESRP2, ETF1, ETFBKMT, ETFRF1, ETV6, EVI2A, EVI2B, EXO1, EXO5, EXOC3, EXOC3-AS1,
EXOSC1, EXOSC2, EXOSC4, EXOSC6, EXOSC7, FAAH2, FAAP24, FAF2, FAM114A2, FAM131A, FAM13A, FAM13B, FAM149B1, FAM156A, FAM161B, FAM168B, FAM174C, FAM185A, FAM216A, FAM3A, FAM76A, FAM86C1P, FAM86C2P, FAM86DP, FAM8A1,
FAN1, FANCA, FANCB, FAR1, FBXL18, FBXL19, FBXL6, FBXL8, FBXO16, FBXO38, FBXO44, FBXO45, FBXW9, FCF1, FCSK, FDPSP2, FEN1, FGFR1OP2, FGGY, FHIP1B, FIGN, FKBP15, FKTN, FLVCR1, FLYWCH2,
FMO4, FMO5, FNBP1L, FNDC11, FOXC1, FPGT, FPGT-TNNI3K, FRAT1, FSAF1, FUBP3, FUT2BP, FUT3, FZD1, G6PD, GAA, GABPA, GABPB1-IT1, GALNT6, GARIN5A, GATAD2A, GATC, GATD3, GBA2, GDI1, GFOD2,
GGCX, GGH, GGT1, GID8, GIT1, GK, GLCE, GLIPR1L1, GLMN, GLMP, GLOD4, GLRX, GLT8D1, GLTP, GMCL1, GMDS, GMPR2, GNAQ, GNB1L, GNPAT, GNPDA1, GNS, GOLGA1, GOLGA2, GOLGA5,
GOLM2, GOLT1B, GON7, GOT1, GPALPP1, GPAM, GPATCH11, GPATCH2, GPATCH4, GPN1, GPR3, GPRASP3, GPX1, GPX2, GRAMD4, GRIPAP1, GRTP1, GSTO2, GTF2H1, GTF2H2C, GTF2H2C_2, GTPBP10, GTSE1, GUSB, H2AC14,
H2AC25, H2BC18, H2BC6, H2BC8, H4C12, H4C3, H4C8, HACD1, HACD2, HACL1, HASPIN, HAUS2, HAX1, HBP1, HCFC2, HCG11, HDAC3, HDHD2, HDHD5-AS1, HEATR5B, HEATR6, HEBP1, HECA, HECTD2, HECTD4,
HELLS, HEMK1, HERC1, HEXA-AS1, HEY1, HIGD2B, HINFP, HINT2, HIRA, HIVEP2, HLA-H, HMCN1, HMGCL, HNRNPA1L2, HNRNPUL2, HNRNPUL2-BSCL2, HOPX, HOXA3, HPSE, HRAS, HS3ST2, HSD17B11, HSD17B7P2, HSD52, HSDL2,
HSF2, HSPA4, HSPA6, HSPB1, HTATSF1, HTR7P1, HYI, IBTK, ICA1L, ICE1, ICOSLG, IDH3A, IDH3B, IDH3G, IFI6, IFIH1, IFITM3, IFNLR1, IFRD1, IFT122, IFT172, IFT22, IFT52, IFT56, IFT70B,
IFTAP, IGFBP7, IGHMBP2, IK, IKBKB, IKBKG, IL11RA, IL15, IL17RA, IL17RC, IL1R2, IL20, IMPA2, INAVA, ING4, INO80, INPPL1, INTS13, INTS14, INTS3, INTS4, INTU, IP6K1, IPMK, IPO13,
IPO4, IRAK4, IRF1, IRGQ, IRX3, ISCA1, ISG15, ISG20L2, ISOC2, IST1, ISY1, ISY1-RAB43, ITGA10, ITGB1BP1, ITPRIPL2, JAZF1, JMJD6, JRK, JRKL, KAT6B, KBTBD3, KBTBD7, KCNAB2, KCTD10, KCTD5,
KDM4A, KIAA1328, KIAA1586, KIAA1958, KIF14, KIF18B, KIF26B, KIF2C, KIF4A, KIRREL1, KLC1, KLC2, KLC4, KLHDC1, KLHDC3, KLHDC4, KLHL2, KLHL22, KLHL4, KNOP1, KPNA4, KPTN, KRAS, KRT10-AS1, KRT16,
KRT23, KRT34, KRTAP19-1, KSR1, L2HGDH, LAMB2, LARP1B, LBX2, LCN2, LDAH, LENG9, LGALS3BP, LGALSL, LIF, LIMK2, LIN7C, LINC00235, LINC00313, LINC00319, LINC00336, LINC00471, LINC00479, LINC01465, LINC01555, LIPH,
LIPT1, LIPT2, LLPH, LMLN, LMNTD2, LNPEP, LOC100009676, LOC100128252, LOC100129213, LOC100130522, LOC100130557, LOC100130987, LOC100130992, LOC100131289, LOC100132352, LOC100132707, LOC100133286, LOC100133612, LOC100133957, LOC100134229, LOC100134713, LOC100271836, LOC100287765, LOC100288069, LOC100288077,
LOC100289511, LOC100379224, LOC100499227, LOC100499484, LOC100505549, LOC100505633, LOC100505648, LOC100505681, LOC100505702, LOC100505715, LOC100505738, LOC100505894, LOC100506023, LOC100506305, LOC100506757, LOC100506844, LOC100506895, LOC100506994, LOC100507156, LOC100507462, LOC100652739, LOC147804, LOC152217, LOC158572, LOC201651,
LOC220729, LOC253039, LOC283299, LOC284408, LOC284440, LOC284837, LOC285074, LOC285629, LOC286190, LOC339803, LOC339807, LOC386758, LOC387723, LOC388906, LOC391322, LOC400657, LOC400752, LOC439994, LOC440288, LOC554206, LOC643542, LOC646851, LOC647323, LOC647979, LOC654342,
LOC728024, LOC728084, LOC728730, LOC729234, LOC729852, LOC730102, LOC730227, LOC91450, LPAR2, LPAR5, LPCAT4, LPP-AS2, LPXN, LRIF1, LRPPRC, LRRC1, LRRC42, LRRC57, LRRC73, LRRC8B, LRRIQ3, LRRK1, LRRN4, LRRN4CL, LSM1,
LSM11, LSM4, LSR, LTAP1, LTB4R, LTN1, LYAR, LYN, LYPLA2, LYRM4, LYRM7, LYSMD1, LZTR1, MADD, MALSU1, MAML1, MAN2C1, MANBA, MAP1LC3B2, MAP3K13, MAP3K7, MARCHF8, MAU2, MBD4, MC1R,
MCAT, MCC, MCCC2, MCEE, MCM5, MCOLN1, MCPH1, MCRS1, ME2, MEA1, MED1, MED11, MED12, MED14, MED24, MED25, MED26, MED28, MED7, MEGF8, MELTF-AS1, METTL1, METTL13, METTL21A, METTL23,
METTL27, MFAP3, MFSD1, MFSD11, MIA, MIA3, MIB2, MIGA2, MIIP, MIMS1, MIOS, MIPOL1, MIR1292, MIR155, MIR1914, MIR30A, MIR31, MIR3122, MIR3184, MIR3190, MIR3649, MIR3655, MIR3678, MIR3936HG, MIR4276,
MIR4479, MIR4645, MIR4651, MIR4664, MIR4665, MIR4754, MIR4767, MIR4797, MIR4799, MIR548AD, MIR554, MIR636, MIR647, MIRLET7G, MIS18A, MISO1, MITD1, MKNK1, MKNK2, MLF1, MMAB, MMP3, MMS19, MMUT, MN1,
MNMIP1, MOCS2, MON1A, MORC4, MORN1, MORN2, MOSPD2, MOSPD3, MPHOSPH10, MPI, MPPE1, MPZL3, MRC2, MRE11, MRM2, MRM3, MRNIP, MRPL10, MRPL12, MRPL2, MRPL20, MRPL21, MRPL24, MRPL30, MRPL38,
MRPL43, MRPL44, MRPL47, MRPL50, MRPL55, MRPL58, MRPS12, MRPS16, MRPS21, MRPS7, MRTFB, MSANTD2, MSL3B, MSLN, MT1L, MT1X, MTERF1, MTERF4, MTFR1, MTFR1L, MTHFD2L, MTHFSD, MTIF2, MTMR1, MTOR,
MTRF1L, MUTYH, MVB12A, MVD, MVK, MX1, MXD3, MXD4, MYBL1, MYDGF, MYEOV, MYO9B, MYORG, MYPOP, MZT1, MZT2A, MZT2B, NAA15, NAA40, NAA60, NADSYN1, NAGA, NAGPA, NAPEPLD, NAPRT,
NARF, NAT14, NAXE, NBR2, NCAPG, NCBP1, NCBP2, NCOA2, NCOA7, NDOR1, NDRG3, NDUFA1, NDUFA11, NDUFA13, NDUFA2, NDUFA3, NDUFA6, NDUFA9, NDUFAF1, NDUFAF3, NDUFAF4, NDUFAF5, NDUFAF7, NDUFAF8, NDUFB5,
NDUFB9, NDUFV3, NECAP1, NEDD8, NEDD8-MDP1, NEK11, NEMP2, NEURL2, NFKBIB, NGDN, NGLY1, NGRN, NHSL1, NHSL1-AS1, NICN1, NIF3L1, NIPSNAP1, NLN, NLRP1, NME6, NMI, NMRAL2P, NMT1, NOL7, NOLC1,
NOP16, NOP53, NOTCH1, NOX5, NPAT, NPC2, NPM3, NR1H2, NSDHL, NSL1, NSMCE1, NSMCE2, NSMF, NSUN3, NT5DC2, NTAQ1, NTPCR, NUCB2, NUDT1, NUDT11, NUDT18, NUDT6, NUF2, NUFIP1, NUP133,
NUP188, NUP214, NUP93, NVL, NXT1, OAF, OCRL, ODR4, OGFOD1, OPHN1, ORC2, ORC3, OSBPL1A, OSBPL3, OSBPL6, OSCP1, OTUD6B, OVOL2, OXSM, P2RY1, P4HB, P4HTM, PABIR1, PABIR2, PACRGL,
PACS1, PACS2, PADI1, PAF1, PAK1IP1, PALB2, PAM, PAN2, PAQR3, PARK7, PARP10, PARPBP, PCDHGA10, PCGF6, PCNT, PCSK4, PCSK5, PCSK7, PCYOX1, PDAP1, PDCD2L, PDGFA, PDSS1, PDSS2, PEMT,
PER3, PES1, PET100, PEX11A, PEX11G, PEX12, PEX3, PEX6, PEX7, PFKL, PFKM, PGAM5, PGLS, PHAF1, PHB1, PHETA2, PHF11, PHF14, PHKA1, PHTF1, PHYH, PHYHD1, PI4KA, PIF1, PIGP,
PIGQ, PIGS, PIGU, PIGX, PIK3CA, PIK3R2, PIKFYVE, PIN4, PIP4P1, PISD, PLA2G4C, PLA2G4F, PLA2R1, PLBD2, PLCD4, PLD6, PLEKHA4, PLEKHM3, PLOD1, PLOD3, PLPP1, PLRG1, PLS1, PLXDC2, PLXNA2,
PLXNB3, PMS1, PMS2P5, PNO1, POFUT2, POLA1, POLA2, POLB, POLD3, POLD4, POLDIP2, POLE, POLE4, POLL, POLQ, POLR1A, POLR1H, POLR2I, POLR2J3, POLR2J4, POLR3C, POLR3D, POLRMT, POM121C, POMZP3,
POP4, POP5, PPCS, PPHLN1, PPM1F, PPME1, PPP1R21, PPP1R3C, PPP1R42, PPP2R3B, PPP2R5B, PPP6R2, PPWD1, PQBP1, PRDM10-DT, PRDX6, PREPL, PRICKLE2, PRIM2, PRKN, PRKRIP1, PRNP, PRORP, PROS1, PRPF31,
PRPF4, PRPSAP1, PRPSAP2, PRR13, PRR14, PRR5-ARHGAP8, PRSS12, PSIP1, PSMB1, PSMC5, PSMD13, PSMG1, PSMG2, PSRC1, PTAFR, PTCD3, PTGR2, PTPDC1, PTPN23, PTRH1, PTRH2, PUS7L, PWP1, PXMP4, PXT1,
PYCR1, QARS, QNG1, QPCTL, QTGAL, QTRT2, R3HDM1, R3HDM4, RAB11B, RAB13, RAB1B, RAB27A, RAB29, RAB2B, RAB33B, RABEP2, RAC1, RACK1, RAD1, RAD51, RAD51AP1, RAD9A, RAI14, RAMAC, RANBP2,
RANGRF, RAP1GDS1, RAP2C, RARS2, RASSF6, RASSF7, RASSF8, RBBP4, RBBP5, RBM18, RBM27, RBM34, RBM42, RBMX2, RCE1, RCOR1, RCOR3, RDX, RECQL, RELA, RELB, RETSAT, REV3L, RFC2, RFT1,
RFWD3, RFX7, RHBDL2, RHEBL1, RHOG, RHOJ, RIBC2, RIC8A, RIC8B, RIOK1, RIOK2, RMDN3, RMI2, RMND5B, RND1, RNF113A, RNF121, RNF123, RNF139, RNF167, RNF181, RNF207, RNF216, RNF224, RNFT1,
RNGTT, RNLS, RNU11, RO60, ROCK1P1, RPA1, RPAP2, RPAP3, RPF2, RPL28, RPL35, RPL35A, RPL39L, RPL7L1, RPP25L, RPP40, RPPH1, RPS12, RPS26, RPS28, RPS6KB1, RPUSD1, RPUSD4, RRM2, RRP36,
RSAD1, RSF1, RSPH14, RSPH3, RSU1, RTKN2, RTL8C, RTTN, RUSF1, RWDD3, S100PBP, S1PR1, S1PR2, SAC3D1, SAMD12, SAMM50, SAMTOR, SANBR, SAP30, SARS2, SASS6, SAV1, SBF2, SCAMP2, SCAMP4,
SCARA3, SCARNA13, SCARNA16, SCARNA17, SCFD1, SCNM1, SCO1, SCRN2, SCYL2, SDF2, SDHAF1, SDSL, SEC11C, SEC22A, SEC22C, SEC23A, SEC24A, SEC24C, SEC61B, SELENOF, SELENOP, SELENOW, SENP1, SENP2, SEPTIN7P2,
SERGEF, SETBP1, SETD4, SETD6, SETDB1, SF3B2, SFT2D1, SGCB, SGF29, SGMS1, SGO1, SH2B1, SH3BGR, SH3BGRL2, SHISA5, SHKBP1, SHOC2, SHPRH, SIGMAR1, SIPA1, SIPA1L3, SIRAL1, SIRT2, SIRT5, SIX5,
SKA3, SKIL, SLAMF7, SLAMF9, SLBP, SLC12A6, SLC16A13, SLC16A3, SLC18B1, SLC22A4, SLC25A10, SLC25A12, SLC25A14, SLC25A15, SLC25A19, SLC25A20, SLC25A25, SLC25A28, SLC25A33, SLC25A44, SLC25A46, SLC25A5-AS1, SLC25A6, SLC29A2, SLC30A6,
SLC35B1, SLC35E1, SLC35E2B, SLC35G1, SLC38A10, SLC38A6, SLC39A6, SLC43A2, SLC52A2, SLC5A6, SLC68A1, SLC7A6OS, SLC9A3-OT1, SLC9A6, SLIRP-OT1, SLX4, SMAGP, SMARCAL1, SMC3, SMIM20, SMIM26, SMIM7, SMPD2, SMUG1, SMYD4,
SNAI2, SNAP47, SNAPC2, SNAPC5, SNF8, SNORA13, SNORA21, SNORD114-28, SNORD26, SNORD50B, SNORD58C, SNORD66, SNORD75, SNRNP200, SNRNP48, SNRPA, SNRPD3, SNX12, SNX14, SNX16, SNX21, SOCS1, SOX12, SP110, SP140L,
SP2, SPAG17, SPAG5-AS1, SPATA24, SPATA33, SPATC1L, SPC24, SPCS1, SPESP1, SPIDR, SPIN2B, SPIN3, SPMIP4, SPNS1, SPRY4, SPSB3, SPTLC1, SQSTM1, SRBD1, SRXN1, SSBP1, SSH3, ST3GAL3, ST6GAL1, ST7L,
STAG3L3, STAG3L4, STARD13, STAT3, STAT6, STEAP2, STK11IP, STK36, STOML2, STPG2, STT3B, STX19, STX4, STX8, SUCLA2, SUGP2, SUGT1, SULT1B1, SUPT5H, SUPT6H, SUV39H1, SUV39H2, SYCE3, SYF2, SYNRG,
SYVN1, TAB2, TACC3, TADA2A, TAF10, TAF12, TAF15, TAF2, TAF3, TAF6L, TAF7, TAF9B, TAFA2, TAOK1, TAPBPL, TAPT1, TARBP2, TASP1, TATDN3, TBC1D14, TBC1D16, TBC1D8B, TBCE, TBXAS1, TCEANC,
TCF25, TCIRG1, TCN2, TDP2, TEAD4, TECPR2, TEDC2, TEFM, TEKT4P2, TELO2, TERF1, TEX264, TFIP11, TGFB3, THADA, THAP4, THAP7, THAP7-AS1, THAP8, THOC7, THSD1P1, THUMPD3, TIGD7, TIMELESS, TIMM10,
TIMM17B, TIMM29, TIMM44, TIMP1, TLNRD1, TLR3, TLR5, TMCO6, TMED2, TMED4, TMED8, TMEM126B, TMEM128, TMEM135, TMEM167A, TMEM168, TMEM179B, TMEM185B, TMEM192, TMEM203, TMEM205, TMEM230, TMEM250, TMEM256, TMEM256-PLSCR3,
TMEM267, TMEM39B, TMEM43, TMEM44, TMEM45A, TMEM53, TMEM62, TMEM65, TMEM67, TMEM80, TMEM8B, TMEM91, TMEM94, TMIGD1, TMPPE, TMSB15A, TMTC2, TMUB2, TNFAIP8, TNFRSF14, TNFSF15, TNFSF9, TNRC6A, TOMM22, TOMM34,
TOMM40, TOMM6, TOMM70, TONSL, TOP2B, TOP3A, TOPBP1, TOR1B, TOX4, TP53INP2, TPP2, TRADD, TRAF1, TRAF2, TRAM1, TRAM1L1, TRAPPC11, TRAPPC2B, TRAPPC4, TRIAP1, TRIM25, TRIM3, TRIM37, TRIM38, TRIM44,
TRIM45, TRIM52, TRIM6-TRIM34, TRIM68, TRIP13, TRIP4, TRMO, TRMT11, TRMT5, TROAP, TRPC4AP, TRPS1, TRPV1, TSC1, TSEN34, TSG101, TSPYL2, TSPYL4, TSTD2, TTC14, TTC22, TTC27, TTC3, TTC39B, TTC39C,
TTC8, TTF1, TTK, TTLL1, TTLL5, TUBB1, TUBB2A, TUBG1, TUBGCP4, TUBGCP6, TUFM, TVP23B, TWF2, TWNK, TWSG1, TXLNB, TYK2, UBA7, UBAP2L, UBE2D4, UBE2E3, UBE2I, UBE2S, UBE2T, UBL5,
UBL7, UBR4, UBR7, UBXN8, UFSP2, UGDH, ULBP3, ULK3, UQCC3, UQCR10, UQCRC2, URGCP, UROD, USE1, USF2, USP15, USP2, USP20, USP34, USP4, USP43, USP45, USP46, UTP15, UTP18,
VAV2, VCF1, VCPKMT, VIRMA, VMA21, VMP1, VPS11, VPS33A, VPS37A, VPS4A, VRK3, VSIG10, VSIR, VWA3B, WARS2, WASH2P, WASHC2A, WASHC2EP, WASHC5, WBP11, WDFY3, WDR18, WDR20, WDR45, WDR55,
WDR5B, WDR7, WDR70, WDR73, WDR75, WDR89, WDR93, WDSUB1, WHRN, WIPF2, WIPI1, WSB2, WWOX, XG, XRCC1, XRCC4, YAE1, YIF1B, YIPF2, YIPF6, YJU2, ZBED6, ZBTB20, ZBTB45, ZBTB49,
ZBTB5, ZC2HC1C, ZC3H13, ZC3H3, ZCCHC17, ZDBF2, ZDHHC3, ZDHHC5, ZFAND2A, ZFAND4, ZFAT, ZFP2, ZFP62, ZFP82, ZFPL1, ZFYVE1, ZFYVE16, ZHX2, ZKSCAN3, ZMIZ2, ZNF10, ZNF133, ZNF14, ZNF141, ZNF142,
ZNF165, ZNF174, ZNF18, ZNF180, ZNF182, ZNF184, ZNF213, ZNF226, ZNF257, ZNF260, ZNF263, ZNF300, ZNF302, ZNF321P, ZNF322, ZNF333, ZNF346, ZNF354C, ZNF417, ZNF420, ZNF426, ZNF43, ZNF432, ZNF438, ZNF442,
ZNF45, ZNF461, ZNF470, ZNF501, ZNF510, ZNF513, ZNF527, ZNF528, ZNF540, ZNF544, ZNF546, ZNF547, ZNF559-ZNF177, ZNF565, ZNF566, ZNF57, ZNF573, ZNF574, ZNF575, ZNF577, ZNF582, ZNF585B, ZNF589, ZNF614, ZNF615,
ZNF619, ZNF621, ZNF623, ZNF625, ZNF625-ZNF20, ZNF629, ZNF630, ZNF641, ZNF671, ZNF684, ZNF70, ZNF700, ZNF717, ZNF74, ZNF740, ZNF75A, ZNF76, ZNF761, ZNF763, ZNF764, ZNF77, ZNF771, ZNF773, ZNF783, ZNF784,
ZNF785, ZNF793, ZNF8, ZNF81, ZNF83, ZNF836, ZNF837, ZNF843, ZNF844, ZNF875, ZNF876P, ZNF879, ZNG1C, ZNG1E, ZNHIT1, ZSCAN16, ZSCAN2, ZSCAN21, ZSCAN30, ZSCAN32, ZSCAN9, ZW10, ZWINT, ZXDA, ZZZ3
